microRNA set: DNA-binding transcription repressor activity, RNA polymerase II-specific (GO:0001227) (part 2 of 2)
Species: Homo sapiens
Database: miEAA, GO Annotations indirect mature

microRNAs, continued:
hsa-miR-4722-3p, hsa-miR-4722-5p, hsa-miR-4723-3p, hsa-miR-4723-5p, hsa-miR-4724-3p, hsa-miR-4724-5p, hsa-miR-4725-3p, hsa-miR-4725-5p, hsa-miR-4726-3p, hsa-miR-4726-5p, hsa-miR-4727-5p, hsa-miR-4728-5p, hsa-miR-4729, hsa-miR-4731-3p, hsa-miR-4731-5p, hsa-miR-4732-3p, hsa-miR-4733-3p, hsa-miR-4733-5p, hsa-miR-4734, hsa-miR-4735-3p, hsa-miR-4735-5p, hsa-miR-4736, hsa-miR-4738-3p, hsa-miR-4739, hsa-miR-4740-5p,
hsa-miR-4741, hsa-miR-4742-5p, hsa-miR-4743-3p, hsa-miR-4744, hsa-miR-4746-3p, hsa-miR-4747-5p, hsa-miR-4748, hsa-miR-4749-3p, hsa-miR-4749-5p, hsa-miR-4750-3p, hsa-miR-4752, hsa-miR-4753-3p, hsa-miR-4753-5p, hsa-miR-4755-3p, hsa-miR-4755-5p, hsa-miR-4756-3p, hsa-miR-4756-5p, hsa-miR-4757-5p, hsa-miR-4758-5p, hsa-miR-4759, hsa-miR-4760-3p, hsa-miR-4761-3p, hsa-miR-4761-5p, hsa-miR-4762-5p, hsa-miR-4763-3p,
hsa-miR-4763-5p, hsa-miR-4764-5p, hsa-miR-4765, hsa-miR-4766-3p, hsa-miR-4767, hsa-miR-4768-3p, hsa-miR-4768-5p, hsa-miR-4769-3p, hsa-miR-4769-5p, hsa-miR-4770, hsa-miR-4771, hsa-miR-4772-3p, hsa-miR-4772-5p, hsa-miR-4773, hsa-miR-4774-5p, hsa-miR-4775, hsa-miR-4776-3p, hsa-miR-4777-5p, hsa-miR-4778-3p, hsa-miR-4778-5p, hsa-miR-4779, hsa-miR-4780, hsa-miR-4781-5p, hsa-miR-4782-3p, hsa-miR-4782-5p,
hsa-miR-4783-5p, hsa-miR-4784, hsa-miR-4786-3p, hsa-miR-4786-5p, hsa-miR-4787-3p, hsa-miR-4789-3p, hsa-miR-4789-5p, hsa-miR-4790-3p, hsa-miR-4793-3p, hsa-miR-4793-5p, hsa-miR-4794, hsa-miR-4795-3p, hsa-miR-4795-5p, hsa-miR-4796-3p, hsa-miR-4797-3p, hsa-miR-4797-5p, hsa-miR-4798-5p, hsa-miR-4799-3p, hsa-miR-4799-5p, hsa-miR-4800-5p, hsa-miR-4801, hsa-miR-4802-3p, hsa-miR-4802-5p, hsa-miR-4804-3p, hsa-miR-483-3p,
hsa-miR-483-5p, hsa-miR-484, hsa-miR-485-3p, hsa-miR-485-5p, hsa-miR-486-3p, hsa-miR-486-5p, hsa-miR-487a-5p, hsa-miR-487b-3p, hsa-miR-487b-5p, hsa-miR-488-3p, hsa-miR-488-5p, hsa-miR-489-3p, hsa-miR-490-3p, hsa-miR-491-3p, hsa-miR-491-5p, hsa-miR-492, hsa-miR-493-3p, hsa-miR-493-5p, hsa-miR-494-3p, hsa-miR-495-3p, hsa-miR-495-5p, hsa-miR-496, hsa-miR-497-3p, hsa-miR-497-5p, hsa-miR-498-5p,
hsa-miR-4999-3p, hsa-miR-499b-5p, hsa-miR-5000-3p, hsa-miR-5000-5p, hsa-miR-5001-3p, hsa-miR-5001-5p, hsa-miR-5002-3p, hsa-miR-5002-5p, hsa-miR-5003-3p, hsa-miR-5003-5p, hsa-miR-5006-3p, hsa-miR-5006-5p, hsa-miR-5007-3p, hsa-miR-5007-5p, hsa-miR-5008-3p, hsa-miR-5008-5p, hsa-miR-5009-5p, hsa-miR-500a-3p, hsa-miR-500b-3p, hsa-miR-500b-5p, hsa-miR-501-5p, hsa-miR-5010-3p, hsa-miR-5011-3p, hsa-miR-5011-5p, hsa-miR-502-5p,
hsa-miR-503-5p, hsa-miR-504-3p, hsa-miR-504-5p, hsa-miR-5047, hsa-miR-505-3p, hsa-miR-505-5p, hsa-miR-506-3p, hsa-miR-506-5p, hsa-miR-507, hsa-miR-508-3p, hsa-miR-508-5p, hsa-miR-5088-3p, hsa-miR-5088-5p, hsa-miR-5089-3p, hsa-miR-5089-5p, hsa-miR-5090, hsa-miR-5092, hsa-miR-5093, hsa-miR-510-3p, hsa-miR-510-5p, hsa-miR-5100, hsa-miR-511-3p, hsa-miR-511-5p, hsa-miR-512-3p, hsa-miR-512-5p,
hsa-miR-513a-3p, hsa-miR-513a-5p, hsa-miR-513b-3p, hsa-miR-513b-5p, hsa-miR-513c-3p, hsa-miR-513c-5p, hsa-miR-514a-3p, hsa-miR-514a-5p, hsa-miR-514b-3p, hsa-miR-514b-5p, hsa-miR-515-3p, hsa-miR-515-5p, hsa-miR-516a-3p, hsa-miR-516a-5p, hsa-miR-516b-3p, hsa-miR-516b-5p, hsa-miR-517a-3p, hsa-miR-517b-3p, hsa-miR-517c-3p, hsa-miR-5186, hsa-miR-5187-3p, hsa-miR-5187-5p, hsa-miR-5189-3p, hsa-miR-5189-5p, hsa-miR-518a-3p,
hsa-miR-518a-5p, hsa-miR-518b, hsa-miR-518c-3p, hsa-miR-518d-3p, hsa-miR-518d-5p, hsa-miR-518e-5p, hsa-miR-518f-3p, hsa-miR-518f-5p, hsa-miR-5191, hsa-miR-5192, hsa-miR-5193, hsa-miR-5194, hsa-miR-5195-3p, hsa-miR-5195-5p, hsa-miR-5196-3p, hsa-miR-5196-5p, hsa-miR-5197-5p, hsa-miR-519a-3p, hsa-miR-519a-5p, hsa-miR-519b-3p, hsa-miR-519b-5p, hsa-miR-519c-3p, hsa-miR-519c-5p, hsa-miR-519d-3p, hsa-miR-519d-5p,
hsa-miR-519e-3p, hsa-miR-519e-5p, hsa-miR-520a-3p, hsa-miR-520a-5p, hsa-miR-520b-3p, hsa-miR-520c-3p, hsa-miR-520c-5p, hsa-miR-520d-3p, hsa-miR-520d-5p, hsa-miR-520e-3p, hsa-miR-520f-3p, hsa-miR-520f-5p, hsa-miR-520g-3p, hsa-miR-520g-5p, hsa-miR-520h, hsa-miR-522-3p, hsa-miR-522-5p, hsa-miR-523-5p, hsa-miR-524-3p, hsa-miR-524-5p, hsa-miR-525-3p, hsa-miR-525-5p, hsa-miR-526a-5p, hsa-miR-526b-3p, hsa-miR-526b-5p,
hsa-miR-527, hsa-miR-532-3p, hsa-miR-532-5p, hsa-miR-539-3p, hsa-miR-539-5p, hsa-miR-541-3p, hsa-miR-541-5p, hsa-miR-542-3p, hsa-miR-542-5p, hsa-miR-543, hsa-miR-544a, hsa-miR-544b, hsa-miR-545-3p, hsa-miR-548a-3p, hsa-miR-548a-5p, hsa-miR-548aa, hsa-miR-548ab, hsa-miR-548ac, hsa-miR-548ad-5p, hsa-miR-548ae-3p, hsa-miR-548ae-5p, hsa-miR-548ah-3p, hsa-miR-548ah-5p, hsa-miR-548aj-3p, hsa-miR-548aj-5p,
hsa-miR-548ak, hsa-miR-548am-3p, hsa-miR-548am-5p, hsa-miR-548an, hsa-miR-548ao-3p, hsa-miR-548ao-5p, hsa-miR-548ap-3p, hsa-miR-548ap-5p, hsa-miR-548aq-3p, hsa-miR-548aq-5p, hsa-miR-548ar-3p, hsa-miR-548ar-5p, hsa-miR-548as-3p, hsa-miR-548as-5p, hsa-miR-548at-3p, hsa-miR-548at-5p, hsa-miR-548au-3p, hsa-miR-548au-5p, hsa-miR-548av-3p, hsa-miR-548av-5p, hsa-miR-548aw, hsa-miR-548ax, hsa-miR-548ay-3p, hsa-miR-548ay-5p, hsa-miR-548az-3p,
hsa-miR-548az-5p, hsa-miR-548b-3p, hsa-miR-548b-5p, hsa-miR-548bb-3p, hsa-miR-548bb-5p, hsa-miR-548c-3p, hsa-miR-548c-5p, hsa-miR-548d-3p, hsa-miR-548d-5p, hsa-miR-548e-3p, hsa-miR-548e-5p, hsa-miR-548f-3p, hsa-miR-548f-5p, hsa-miR-548g-3p, hsa-miR-548g-5p, hsa-miR-548h-3p, hsa-miR-548h-5p, hsa-miR-548i, hsa-miR-548j-3p, hsa-miR-548j-5p, hsa-miR-548k, hsa-miR-548l, hsa-miR-548m, hsa-miR-548n, hsa-miR-548o-3p,
hsa-miR-548o-5p, hsa-miR-548p, hsa-miR-548q, hsa-miR-548s, hsa-miR-548t-3p, hsa-miR-548t-5p, hsa-miR-548u, hsa-miR-548v, hsa-miR-548w, hsa-miR-548x-3p, hsa-miR-548x-5p, hsa-miR-548y, hsa-miR-548z, hsa-miR-550a-3-5p, hsa-miR-550a-5p, hsa-miR-550b-2-5p, hsa-miR-550b-3p, hsa-miR-551b-5p, hsa-miR-552-3p, hsa-miR-552-5p, hsa-miR-555, hsa-miR-556-5p, hsa-miR-557, hsa-miR-5571-5p, hsa-miR-5572,
hsa-miR-558, hsa-miR-5580-3p, hsa-miR-5580-5p, hsa-miR-5581-3p, hsa-miR-5581-5p, hsa-miR-5582-3p, hsa-miR-5582-5p, hsa-miR-5583-3p, hsa-miR-5583-5p, hsa-miR-5584-3p, hsa-miR-5584-5p, hsa-miR-5585-3p, hsa-miR-5585-5p, hsa-miR-5586-3p, hsa-miR-5586-5p, hsa-miR-5587-3p, hsa-miR-5587-5p, hsa-miR-5588-3p, hsa-miR-5588-5p, hsa-miR-5589-3p, hsa-miR-5589-5p, hsa-miR-559, hsa-miR-5590-3p, hsa-miR-5590-5p, hsa-miR-5591-3p,
hsa-miR-5591-5p, hsa-miR-561-3p, hsa-miR-561-5p, hsa-miR-562, hsa-miR-564, hsa-miR-567, hsa-miR-568, hsa-miR-5680, hsa-miR-5681a, hsa-miR-5681b, hsa-miR-5682, hsa-miR-5683, hsa-miR-5685, hsa-miR-5687, hsa-miR-5688, hsa-miR-5689, hsa-miR-569, hsa-miR-5690, hsa-miR-5691, hsa-miR-5692a, hsa-miR-5692b, hsa-miR-5692c, hsa-miR-5693, hsa-miR-5694, hsa-miR-5695,
hsa-miR-5696, hsa-miR-5697, hsa-miR-5698, hsa-miR-5699-5p, hsa-miR-570-3p, hsa-miR-5700, hsa-miR-5701, hsa-miR-5702, hsa-miR-5703, hsa-miR-5706, hsa-miR-571, hsa-miR-573, hsa-miR-574-5p, hsa-miR-575, hsa-miR-576-3p, hsa-miR-577, hsa-miR-578, hsa-miR-5787, hsa-miR-580-3p, hsa-miR-580-5p, hsa-miR-581, hsa-miR-582-5p, hsa-miR-584-3p, hsa-miR-584-5p, hsa-miR-585-5p,
hsa-miR-586, hsa-miR-587, hsa-miR-588, hsa-miR-589-5p, hsa-miR-590-3p, hsa-miR-590-5p, hsa-miR-591, hsa-miR-592, hsa-miR-593-3p, hsa-miR-593-5p, hsa-miR-595, hsa-miR-597-3p, hsa-miR-599, hsa-miR-600, hsa-miR-603, hsa-miR-604, hsa-miR-605-3p, hsa-miR-605-5p, hsa-miR-6069, hsa-miR-607, hsa-miR-6072, hsa-miR-6073, hsa-miR-6074, hsa-miR-6077, hsa-miR-6078,
hsa-miR-6079, hsa-miR-608, hsa-miR-6080, hsa-miR-6081, hsa-miR-6083, hsa-miR-6086, hsa-miR-6088, hsa-miR-6089, hsa-miR-609, hsa-miR-6090, hsa-miR-610, hsa-miR-612, hsa-miR-6124, hsa-miR-6126, hsa-miR-6127, hsa-miR-6129, hsa-miR-613, hsa-miR-6130, hsa-miR-6131, hsa-miR-6132, hsa-miR-6133, hsa-miR-6134, hsa-miR-615-3p, hsa-miR-615-5p, hsa-miR-616-5p,
hsa-miR-6165, hsa-miR-618, hsa-miR-619-3p, hsa-miR-619-5p, hsa-miR-620, hsa-miR-621, hsa-miR-622, hsa-miR-623, hsa-miR-624-3p, hsa-miR-625-5p, hsa-miR-627-3p, hsa-miR-628-5p, hsa-miR-629-3p, hsa-miR-629-5p, hsa-miR-630, hsa-miR-633, hsa-miR-634, hsa-miR-635, hsa-miR-636, hsa-miR-637, hsa-miR-638, hsa-miR-640, hsa-miR-641, hsa-miR-642a-3p, hsa-miR-642a-5p,
hsa-miR-642b-3p, hsa-miR-642b-5p, hsa-miR-643, hsa-miR-644a, hsa-miR-645, hsa-miR-646, hsa-miR-647, hsa-miR-648, hsa-miR-649, hsa-miR-6499-3p, hsa-miR-6499-5p, hsa-miR-650, hsa-miR-6500-3p, hsa-miR-6501-3p, hsa-miR-6501-5p, hsa-miR-6502-3p, hsa-miR-6502-5p, hsa-miR-6503-3p, hsa-miR-6504-3p, hsa-miR-6504-5p, hsa-miR-6505-5p, hsa-miR-6506-5p, hsa-miR-6507-3p, hsa-miR-6507-5p, hsa-miR-6508-5p,
hsa-miR-6509-3p, hsa-miR-651-3p, hsa-miR-6510-3p, hsa-miR-6510-5p, hsa-miR-6511a-3p, hsa-miR-6511a-5p, hsa-miR-6511b-3p, hsa-miR-6511b-5p, hsa-miR-6512-3p, hsa-miR-6512-5p, hsa-miR-6513-3p, hsa-miR-6513-5p, hsa-miR-6514-3p, hsa-miR-6514-5p, hsa-miR-6515-3p, hsa-miR-6515-5p, hsa-miR-6516-3p, hsa-miR-6516-5p, hsa-miR-652-3p, hsa-miR-653-3p, hsa-miR-653-5p, hsa-miR-654-5p, hsa-miR-655-3p, hsa-miR-655-5p, hsa-miR-656-3p,
hsa-miR-657, hsa-miR-658, hsa-miR-659-3p, hsa-miR-660-3p, hsa-miR-661, hsa-miR-663a, hsa-miR-663b, hsa-miR-664a-3p, hsa-miR-664a-5p, hsa-miR-664b-5p, hsa-miR-665, hsa-miR-668-5p, hsa-miR-670-3p, hsa-miR-670-5p, hsa-miR-671-5p, hsa-miR-6715a-3p, hsa-miR-6715b-3p, hsa-miR-6715b-5p, hsa-miR-6716-5p, hsa-miR-6719-3p, hsa-miR-6720-3p, hsa-miR-6720-5p, hsa-miR-6721-5p, hsa-miR-6722-3p, hsa-miR-6722-5p,
hsa-miR-6724-5p, hsa-miR-6726-5p, hsa-miR-6727-3p, hsa-miR-6728-3p, hsa-miR-6728-5p, hsa-miR-6729-3p, hsa-miR-6730-3p, hsa-miR-6730-5p, hsa-miR-6731-5p, hsa-miR-6732-3p, hsa-miR-6732-5p, hsa-miR-6733-3p, hsa-miR-6733-5p, hsa-miR-6734-3p, hsa-miR-6734-5p, hsa-miR-6735-3p, hsa-miR-6735-5p, hsa-miR-6736-3p, hsa-miR-6736-5p, hsa-miR-6737-3p, hsa-miR-6737-5p, hsa-miR-6738-3p, hsa-miR-6738-5p, hsa-miR-6739-3p, hsa-miR-6739-5p,
hsa-miR-6740-3p, hsa-miR-6740-5p, hsa-miR-6741-3p, hsa-miR-6741-5p, hsa-miR-6742-3p, hsa-miR-6742-5p, hsa-miR-6743-3p, hsa-miR-6743-5p, hsa-miR-6744-3p, hsa-miR-6744-5p, hsa-miR-6745, hsa-miR-6746-5p, hsa-miR-6747-3p, hsa-miR-6747-5p, hsa-miR-6748-5p, hsa-miR-6749-3p, hsa-miR-675-3p, hsa-miR-675-5p, hsa-miR-6750-3p, hsa-miR-6750-5p, hsa-miR-6751-3p, hsa-miR-6751-5p, hsa-miR-6752-3p, hsa-miR-6752-5p, hsa-miR-6754-3p,
hsa-miR-6754-5p, hsa-miR-6755-3p, hsa-miR-6756-3p, hsa-miR-6756-5p, hsa-miR-6757-5p, hsa-miR-6758-3p, hsa-miR-6758-5p, hsa-miR-6759-5p, hsa-miR-676-3p, hsa-miR-676-5p, hsa-miR-6760-3p, hsa-miR-6760-5p, hsa-miR-6761-5p, hsa-miR-6762-3p, hsa-miR-6762-5p, hsa-miR-6763-5p, hsa-miR-6764-3p, hsa-miR-6764-5p, hsa-miR-6765-3p, hsa-miR-6765-5p, hsa-miR-6766-3p, hsa-miR-6766-5p, hsa-miR-6768-3p, hsa-miR-6768-5p, hsa-miR-6769a-3p,
hsa-miR-6769a-5p, hsa-miR-6769b-3p, hsa-miR-6769b-5p, hsa-miR-6770-5p, hsa-miR-6771-3p, hsa-miR-6771-5p, hsa-miR-6772-3p, hsa-miR-6772-5p, hsa-miR-6773-3p, hsa-miR-6773-5p, hsa-miR-6774-5p, hsa-miR-6775-3p, hsa-miR-6775-5p, hsa-miR-6776-3p, hsa-miR-6776-5p, hsa-miR-6777-3p, hsa-miR-6777-5p, hsa-miR-6778-3p, hsa-miR-6778-5p, hsa-miR-6779-5p, hsa-miR-6780a-3p, hsa-miR-6780a-5p, hsa-miR-6780b-5p, hsa-miR-6781-5p, hsa-miR-6782-5p,
hsa-miR-6783-3p, hsa-miR-6783-5p, hsa-miR-6784-3p, hsa-miR-6784-5p, hsa-miR-6785-5p, hsa-miR-6786-3p, hsa-miR-6786-5p, hsa-miR-6787-3p, hsa-miR-6787-5p, hsa-miR-6788-5p, hsa-miR-6790-3p, hsa-miR-6790-5p, hsa-miR-6791-3p, hsa-miR-6791-5p, hsa-miR-6792-3p, hsa-miR-6792-5p, hsa-miR-6793-3p, hsa-miR-6793-5p, hsa-miR-6794-3p, hsa-miR-6794-5p, hsa-miR-6795-3p, hsa-miR-6795-5p, hsa-miR-6796-3p, hsa-miR-6796-5p, hsa-miR-6797-5p,
hsa-miR-6798-5p, hsa-miR-6799-5p, hsa-miR-6800-3p, hsa-miR-6801-3p, hsa-miR-6801-5p, hsa-miR-6802-3p, hsa-miR-6802-5p, hsa-miR-6803-5p, hsa-miR-6804-3p, hsa-miR-6804-5p, hsa-miR-6805-3p, hsa-miR-6805-5p, hsa-miR-6806-3p, hsa-miR-6806-5p, hsa-miR-6807-3p, hsa-miR-6807-5p, hsa-miR-6808-3p, hsa-miR-6808-5p, hsa-miR-6809-3p, hsa-miR-6809-5p, hsa-miR-6810-3p, hsa-miR-6810-5p, hsa-miR-6811-3p, hsa-miR-6811-5p, hsa-miR-6812-3p,
hsa-miR-6812-5p, hsa-miR-6814-3p, hsa-miR-6814-5p, hsa-miR-6815-5p, hsa-miR-6816-5p, hsa-miR-6817-3p, hsa-miR-6817-5p, hsa-miR-6818-3p, hsa-miR-6818-5p, hsa-miR-6819-3p, hsa-miR-6819-5p, hsa-miR-6820-5p, hsa-miR-6821-3p, hsa-miR-6821-5p, hsa-miR-6822-3p, hsa-miR-6822-5p, hsa-miR-6823-3p, hsa-miR-6823-5p, hsa-miR-6824-3p, hsa-miR-6824-5p, hsa-miR-6825-5p, hsa-miR-6826-3p, hsa-miR-6827-3p, hsa-miR-6827-5p, hsa-miR-6828-3p,
hsa-miR-6828-5p, hsa-miR-6829-3p, hsa-miR-6829-5p, hsa-miR-6830-3p, hsa-miR-6830-5p, hsa-miR-6831-3p, hsa-miR-6831-5p, hsa-miR-6832-3p, hsa-miR-6832-5p, hsa-miR-6833-3p, hsa-miR-6833-5p, hsa-miR-6835-3p, hsa-miR-6835-5p, hsa-miR-6836-3p, hsa-miR-6836-5p, hsa-miR-6837-3p, hsa-miR-6838-5p, hsa-miR-6839-3p, hsa-miR-6840-3p, hsa-miR-6840-5p, hsa-miR-6841-3p, hsa-miR-6841-5p, hsa-miR-6842-5p, hsa-miR-6843-3p, hsa-miR-6844,
hsa-miR-6845-3p, hsa-miR-6845-5p, hsa-miR-6846-3p, hsa-miR-6846-5p, hsa-miR-6847-5p, hsa-miR-6848-3p, hsa-miR-6848-5p, hsa-miR-6849-3p, hsa-miR-6849-5p, hsa-miR-6851-3p, hsa-miR-6851-5p, hsa-miR-6852-3p, hsa-miR-6852-5p, hsa-miR-6853-3p, hsa-miR-6853-5p, hsa-miR-6854-5p, hsa-miR-6855-3p, hsa-miR-6855-5p, hsa-miR-6856-3p, hsa-miR-6856-5p, hsa-miR-6857-3p, hsa-miR-6857-5p, hsa-miR-6858-3p, hsa-miR-6858-5p, hsa-miR-6859-3p,
hsa-miR-6859-5p, hsa-miR-6860, hsa-miR-6861-5p, hsa-miR-6862-3p, hsa-miR-6862-5p, hsa-miR-6864-3p, hsa-miR-6864-5p, hsa-miR-6865-3p, hsa-miR-6865-5p, hsa-miR-6866-3p, hsa-miR-6866-5p, hsa-miR-6867-3p, hsa-miR-6867-5p, hsa-miR-6868-3p, hsa-miR-6869-5p, hsa-miR-6870-3p, hsa-miR-6870-5p, hsa-miR-6871-5p, hsa-miR-6872-3p, hsa-miR-6872-5p, hsa-miR-6873-3p, hsa-miR-6873-5p, hsa-miR-6874-3p, hsa-miR-6875-3p, hsa-miR-6875-5p,
hsa-miR-6876-5p, hsa-miR-6877-3p, hsa-miR-6877-5p, hsa-miR-6878-3p, hsa-miR-6878-5p, hsa-miR-6879-3p, hsa-miR-6879-5p, hsa-miR-6880-3p, hsa-miR-6880-5p, hsa-miR-6881-3p, hsa-miR-6882-3p, hsa-miR-6882-5p, hsa-miR-6883-3p, hsa-miR-6883-5p, hsa-miR-6884-3p, hsa-miR-6884-5p, hsa-miR-6885-3p, hsa-miR-6885-5p, hsa-miR-6886-3p, hsa-miR-6886-5p, hsa-miR-6887-3p, hsa-miR-6887-5p, hsa-miR-6888-3p, hsa-miR-6888-5p, hsa-miR-6889-3p,
hsa-miR-6889-5p, hsa-miR-6890-3p, hsa-miR-6891-3p, hsa-miR-6891-5p, hsa-miR-6892-3p, hsa-miR-6892-5p, hsa-miR-6893-3p, hsa-miR-6893-5p, hsa-miR-6894-3p, hsa-miR-6894-5p, hsa-miR-6895-3p, hsa-miR-6895-5p, hsa-miR-7-1-3p, hsa-miR-7-2-3p, hsa-miR-7-5p, hsa-miR-708-5p, hsa-miR-7106-3p, hsa-miR-7106-5p, hsa-miR-7107-5p, hsa-miR-7108-3p, hsa-miR-7108-5p, hsa-miR-7109-5p, hsa-miR-711, hsa-miR-7110-3p, hsa-miR-7110-5p,
hsa-miR-7111-3p, hsa-miR-7111-5p, hsa-miR-7112-3p, hsa-miR-7112-5p, hsa-miR-7113-3p, hsa-miR-7113-5p, hsa-miR-7114-3p, hsa-miR-7114-5p, hsa-miR-7150, hsa-miR-7151-3p, hsa-miR-7152-5p, hsa-miR-7153-3p, hsa-miR-7153-5p, hsa-miR-7154-3p, hsa-miR-7154-5p, hsa-miR-7155-3p, hsa-miR-7155-5p, hsa-miR-7156-3p, hsa-miR-7156-5p, hsa-miR-7157-3p, hsa-miR-7157-5p, hsa-miR-7158-3p, hsa-miR-7159-3p, hsa-miR-7159-5p, hsa-miR-7160-5p,
hsa-miR-7161-3p, hsa-miR-7161-5p, hsa-miR-7162-3p, hsa-miR-7162-5p, hsa-miR-744-3p, hsa-miR-744-5p, hsa-miR-7515, hsa-miR-758-3p, hsa-miR-758-5p, hsa-miR-759, hsa-miR-760, hsa-miR-761, hsa-miR-762, hsa-miR-764, hsa-miR-765, hsa-miR-766-3p, hsa-miR-766-5p, hsa-miR-767-3p, hsa-miR-767-5p, hsa-miR-769-3p, hsa-miR-769-5p, hsa-miR-770-5p, hsa-miR-7703, hsa-miR-7706, hsa-miR-7843-3p,
hsa-miR-7843-5p, hsa-miR-7844-5p, hsa-miR-7845-5p, hsa-miR-7846-3p, hsa-miR-7847-3p, hsa-miR-7848-3p, hsa-miR-7849-3p, hsa-miR-7850-5p, hsa-miR-7851-3p, hsa-miR-7852-3p, hsa-miR-7853-5p, hsa-miR-7854-3p, hsa-miR-7855-5p, hsa-miR-7856-5p, hsa-miR-7973, hsa-miR-7974, hsa-miR-7975, hsa-miR-7976, hsa-miR-7977, hsa-miR-8054, hsa-miR-8055, hsa-miR-8056, hsa-miR-8057, hsa-miR-8058, hsa-miR-8059,
hsa-miR-8060, hsa-miR-8062, hsa-miR-8063, hsa-miR-8064, hsa-miR-8065, hsa-miR-8066, hsa-miR-8067, hsa-miR-8068, hsa-miR-8070, hsa-miR-8071, hsa-miR-8072, hsa-miR-8073, hsa-miR-8074, hsa-miR-8075, hsa-miR-8076, hsa-miR-8078, hsa-miR-8079, hsa-miR-8080, hsa-miR-8081, hsa-miR-8082, hsa-miR-8083, hsa-miR-8084, hsa-miR-8085, hsa-miR-8086, hsa-miR-8087,
hsa-miR-8088, hsa-miR-8089, hsa-miR-8485, hsa-miR-873-3p, hsa-miR-873-5p, hsa-miR-874-3p, hsa-miR-874-5p, hsa-miR-875-5p, hsa-miR-877-3p, hsa-miR-877-5p, hsa-miR-885-3p, hsa-miR-885-5p, hsa-miR-887-5p, hsa-miR-888-5p, hsa-miR-889-3p, hsa-miR-889-5p, hsa-miR-890, hsa-miR-891a-3p, hsa-miR-892b, hsa-miR-892c-3p, hsa-miR-892c-5p, hsa-miR-9-3p, hsa-miR-9-5p, hsa-miR-920, hsa-miR-921,
hsa-miR-922, hsa-miR-924, hsa-miR-92a-1-5p, hsa-miR-92a-2-5p, hsa-miR-92a-3p, hsa-miR-92b-3p, hsa-miR-92b-5p, hsa-miR-93-3p, hsa-miR-93-5p, hsa-miR-935, hsa-miR-936, hsa-miR-937-3p, hsa-miR-937-5p, hsa-miR-938, hsa-miR-939-3p, hsa-miR-939-5p, hsa-miR-940, hsa-miR-941, hsa-miR-942-5p, hsa-miR-943, hsa-miR-944, hsa-miR-95-5p, hsa-miR-9500, hsa-miR-96-3p, hsa-miR-96-5p,
hsa-miR-98-3p, hsa-miR-98-5p, hsa-miR-99a-5p, hsa-miR-99b-5p
